Organism: Danio rerio
Source: FishEnrichr library Phenotype GeneRIF
Set type: genes linked to the term through PubMed papers that mention both

Genes (9):
- 100885853
- adgra2 (adhesion G protein-coupled receptor A2)
- dre-mir-137-1 (microRNA 137-1)
- dre-mir-137-2 (microRNA 137-2)
- erbb3a (erb-b2 receptor tyrosine kinase 3a)
- kita (KIT proto-oncogene, receptor tyrosine kinase a)
- reck (reversion-inducing-cysteine-rich protein with kazal motifs)
- tnfa (tumor necrosis factor a (TNF superfamily, member 2))
- traf2a (Tnf receptor-associated factor 2a)

Set: dorsal root ganglion development
